# regulation of protein localization to cell surface (GO:2000008)

Organism: Mus musculus
Source: miEAA, GO Annotations indirect mature

microRNAs (41):
mmu-miR-434-3p, mmu-miR-363-5p, mmu-miR-3085-3p, mmu-miR-129-1-3p, mmu-miR-449c-5p, mmu-miR-10b-5p, mmu-miR-122-5p, mmu-miR-3069-5p, mmu-miR-3064-5p, mmu-miR-1195, mmu-miR-19b-3p, mmu-miR-10a-5p, mmu-miR-339-5p, mmu-miR-1946a, mmu-miR-680, mmu-miR-34c-5p, mmu-miR-1199-5p, mmu-miR-1306-5p, mmu-miR-298-5p, mmu-miR-34b-5p, mmu-miR-124-5p, mmu-miR-34a-5p, mmu-miR-1946b, mmu-miR-324-3p, mmu-miR-124-3p,
mmu-miR-449a-5p, mmu-miR-203-5p, mmu-miR-3089-5p, mmu-miR-877-5p, mmu-miR-129-2-3p, mmu-miR-1896, mmu-miR-449b, mmu-miR-301b-3p, mmu-miR-546, mmu-miR-185-5p, mmu-miR-380-5p, mmu-miR-200a-3p, mmu-miR-876-5p, mmu-miR-3082-3p, mmu-miR-9-5p, mmu-miR-690
